Organism: Caenorhabditis elegans
Source: WormEnrichr library Pfam Domains 2019
Set type: genes whose proteins contain a domain or belong to a family

Genes (123):
csnk-1, cdk-9, lrk-1, mek-1, ckk-1, pdk-1, mak-2, mkk-4, madd-3, aak-1, mak-1, cdk-11.1, zyg-1, drl-1, kin-3, sad-1, plk-3, let-502, nekl-4, ttbk-6, cdk-4, dapk-1, gcn-2, gcy-7, lit-1,
jnk-1, max-2, wee-1.3, prk-2, spe-6, pik-1, unc-89, zyg-8, mbk-1, sgk-1, cdk-7, akt-1, kgb-1, vrk-1, gck-1, cdk-5, kin-19, odr-1, pmk-3, sax-1, ire-1, mrck-1, pig-1, chk-2, kin-18,
gcy-19, rskn-1, pek-1, cdk-8, ttn-1, cdkl-1, gck-3, cdk-2, daf-4, grk-2, bub-1, nekl-2, cdk-12, cmk-1, tlk-1, air-2, grk-1, rskn-2, plk-2, par-4, pkc-3, mpk-1, mig-15, pkc-2, sma-5,
cdk-1, unc-43, spk-1, mbk-2, jkk-1, mapk-15, sma-6, pak-1, pmk-2, wts-1, mek-2, cst-1, aak-2, nipi-3, nekl-3, hpk-1, dkf-2, ikke-1, strd-1, kin-29, akt-2, gsk-3, flr-4, kin-20, nsy-1,
egl-4, dlk-1, lin-2, kin-1, pct-1, tpa-1, dyf-5, unc-51, pink-1, plk-1, sel-5, sek-1, wnk-1, wee-1.1, rsks-1, pmk-1, mnk-1, pkc-1, dkf-1, par-1, chk-1, pak-2, unc-22

Gene list: Pkinase
